Glutaric acidemia type I
Homo sapiens, Enrichr library Rare Diseases AutoRIF ARCHS4 Predictions

Set type: genes associated with a disease
Resource: https://amp.pharm.mssm.edu/geneshot/

Genes (200):
ANG, C5, UGT2B7, APOA5, ADH4, MASP2, C2, CYP2C9, PAH, GATM, CFH, ABCB11, C4B, C1orf115, HPN, F7, APCS, GPT, APOH, CFHR2, SLC25A47, HPX, APOC1, ORM1, ARG1,
ENTPD5, RBP4, C2orf72, ACSM5, AADAC, CYP4A11, SLC22A1, SERPINC1, NAT2, ABCG8, F12, HRG, FGB, HAO1, C8A, RP5-966M1.6, CFHR5, ADH1A, SLC10A1, PCK2, MAT1A, MBL2, CYP4A22, GJB1, ITIH3,
ADH6, SELENOP, TFR2, EHHADH, APOC2, C3P1, PLG, C8B, HNF4A, ORM2, FTCD, APOC3, F13B, FMO3, PROC, ITIH1, F11, GNMT, CFHR4, UGT2B10, PLGLB2, GYS2, CYP2E1, NR1I2, SLCO1B1,
SLC25A18, ACOT12, APOF, SLC38A3, CYP2D6, GLYCTK, ACSM2B, SLC39A14, NR1H4, LPA, BHMT2, ALDH1L1, ITIH4, ALB, CYP2C18, ADH1C, PC, CYP2A6, TMPRSS6, DPYS, UROC1, TF, PON1, AMBP, AGT,
ITIH2, C4A, PIPOX, TAT, AFM, SAA4, CYP2J2, GLYAT, SERPINA11, OTC, ANGPTL3, C3, SERPINA1, MTARC2, KNG1, SHMT1, CERS2, KHK, CYP8B1, G6PC1, VTN, CFI, APOC4-APOC2, FMO5, AKR1C4,
HSD17B6, TMT1A, CES1, SLC28A1, C4BPA, F5, SLC22A7, EPHX1, RGN, BAAT, LDHD, MTND4P20, ADH1B, ACSM2A, UGT1A3, A1CF, RBP5, PCYT2, SEC16B, GBP7, INHBC, SERPINA7, FGL1, HPR, HGD,
AGXT2, UGT2B4, ASGR1, AGXT, POR, SERPINF2, ABCB4, HYAL1, PGLYRP2, UGT1A4, GLUD1, SERPIND1, PRODH2, CYP2C8, SLC2A2, RP4-608O15.3, BHMT, AOX1, UGT1A9, MST1, SERPINA4, PCSK6, SDS, CFB, CFHR3,
FGG, HGFAC, ALDH4A1, C1S, FGA, F2, PCK1, OAF, ASGR2, CPB2, HP, CYP4F2, F9, ACAA1, MAOB, ACOX2, C6, HPD, SLC27A2, ABCG5, C9, MLXIPL, CFHR1, TDO2, HAO2
